Gene list: MP_INCREASED_ADIPONECTIN_LEVEL
Species: Mus musculus
Database: MSigDB 2026.2.Mm, Mammalian Phenotype Ontology
Description: greater level of a protein hormone that regulates glucose homeostasis and metabolism of lipids; it is normally produced by adipose tissue
Exact source: MP:0004892

Members (31):
Lrp6, Ncor2, Pde3b, Zeb1, Rln3, Hint2, Plaat1, Ghr, Crebbp, Tnks, Dok1, Prxl2a, Sertad2, Adipor2, Ikbke, Ccdc92, Adipoq, Akt1, Tlr4, Ccl2, Mark3, Pparg, Bbs12, Akr1b7, Cdh13,
Lmna, Itprid2, Arv1, Brd2, Sik3, Cideb
